# gas gangrene

Organism: Caenorhabditis elegans
Source: Alliance of Genome Resources disease annotations
Evidence codes: IEA electronic annotation

A commensal bacterial infectious disease that results in infection, located in muscle tissue, has material basis in Clostridium perfringens, which produce gas that becomes trapped in the infected tissue. Gas gangrene usually develops after injuries or surgery. The infection has symptom large blisters, has symptom pain in the infected area, has symptom myonecrosis, has symptom gas production, and has symptom sepsis.

Associated genes (1):
- gsnl-1 (Gelsolin-like protein 1): marker via orthology, IEA based on GSN (Hsa)

Identifier: DOID:9159
Synonyms: gas bacillus infection; gas gangrenes; myonecrosis
Parent terms: is a commensal bacterial infectious disease; is a muscle tissue disease; is a Clostridium Infections
